Organism: Caenorhabditis elegans
Source: WormEnrichr library GO Biological Process AutoRIF Predicted zscore
Set type: genes predicted for the term from their co-expression with genes already linked to it

Genes (200):
ace-2, acy-3, aex-3, afd-1, anc-1, apa-2, asd-2, atg-2, B0198.3, bam-2, bicd-1, blmp-1, C06B8.7, C34F6.10, C36B1.9, camt-1, cbp-1, cdh-1, ceh-18, chd-7, cla-1, cpna-2, daf-8, dapk-1, dec-7,
dep-1, dig-1, din-1, dip-2, dlk-1, dnbp-1, dpy-21, dyc-1, dys-1, eat-17, egl-10, egl-15, egl-19, egl-44, egl-8, epi-1, eps-8, F07A11.4, F10G8.8, F13D2.1, F14B8.5, F21C10.7, F32B5.7, F36G3.1, F39C12.1,
F43B10.1, F46H5.4, F54D1.6, F55H12.3, fasn-1, fbn-1, fln-2, frm-1, frm-3, frm-5.1, frm-7, fut-8, gap-1, gck-4, gei-1, gei-8, gon-1, gon-2, gtl-1, hda-4, hex-2, hif-1, hlb-1, hlh-30, ifbp-1,
ifo-1, inx-1, ist-1, itx-1, jac-1, jph-1, K05F1.6, K09A9.6, kcc-2, ketn-1, kin-2, kin-29, klp-4, kpc-1, lam-2, let-805, lin-14, lin-17, lin-18, lin-59, lrk-1, lrp-1, lrp-2, M04C3.1, madd-2,
mca-2, mca-3, mig-15, mig-38, mlk-1, mpz-1, mrp-1, mth-1, mtm-5, myrf-2, ncr-1, ncx-2, nep-2, nhr-119, nhr-14, nhr-3, nhr-41, nhr-45, nhx-4, nid-1, nrfl-1, nsy-1, pat-2, pes-7, pitp-1,
plc-1, pqn-80, pry-1, ptp-1, ptp-3, ptrn-1, pxn-2, rbc-1, rhgf-3, rig-1, rig-6, rpm-1, saeg-1, scd-1, sec-16A.2, sem-4, shn-1, slo-1, sma-9, spc-1, spv-1, sql-1, srap-1, sup-37, syd-2,
syg-1, sym-4, T13H5.1, T23F2.2, T28C6.7, tag-278, tag-343, tax-6, ten-1, tln-1, tmc-2, tom-1, tpa-1, tps-1, tub-2, twk-8, uig-1, unc-10, unc-103, unc-105, unc-112, unc-13, unc-33, unc-36, unc-44,
unc-49, unc-53, unc-68, unc-70, unc-73, unc-80, unc-82, unc-83, unc-89, vab-10, vab-19, vhp-1, W05F2.4, W06H8.6, wdfy-3, wdr-62, Y34B4A.4, Y47A7.2, Y64G10A.7, Y75B8A.6, ZC190.4, ZC247.1, ZC506.1, zfh-2, zoo-1

Set: glutamine family amino acid catabolic process (GO:0009065)
